# papillary adenoma

Organism: Homo sapiens
Source: Harmonizome dataset DISEASES Text-mining Gene-Disease Association Evidence Scores
Set type: disease
Association: gene-disease associations from automated text-mining of biomedical literature
Measurement: association by text-mining

Genes (36):
FYRD1 PRCC TFE3 ADAR TP53 FGF10 NME1-NME2 NMU IL1R1 SYP KAT5 NME2 FLI1 ENO2 CELA1 CELA3B FSHR KRT7 PCNA XRCC6 AMACR GATA4 FGF7 PRKDC FHIT
PTGS1 ACP3 NKX2-1 FGFR2 KRT5 PPY CDKN2A CALCA MUC5B CYP1A1 KRAS
